Organism: Xenopus tropicalis
Source: Gene Ontology annotations
Aspect: biological process
Evidence codes: IEA electronic annotation

Genes annotated directly (1):
- btbd7 (BTB (POZ) domain containing 7): acts upstream of or within, IEA

Further genes annotated to more specific terms (1):
tcf21

GO term: morphogenesis of a branching epithelium
The process in which the anatomical structures of a branched epithelium are generated and organized.
Identifier: GO:0061138
Parent terms: is a morphogenesis of a branching structure; is a morphogenesis of an epithelium
Child terms with annotated genes: branching morphogenesis of an epithelial tube (1)
